Organism: Homo sapiens
Source: DoRothEA, low-confidence levels D and E
Confidence scale: A (highest, curated) to E (lowest, predicted from motifs or co-expression)

Confidence E, negative mode of regulation (2):
GCG, INS

Confidence E, positive mode of regulation (212):
ABRA, ADARB2, ADH1A, AIMP1, AKAP9, APC, APTX, ART4, BICRAL, BLVRB, BTBD8, C16orf78, CACNB1, CAPN6, CARD10, CAST, CCDC144A, CCDC180, CCPG1, CDC50B, CDC7, CDH18, CDKN2C, CFAP91, CHMP6,
CHSY1, CLCN5, CLEC4D, CNOT1, COG6, CPSF4L, CRACDL, CREB5, CREM, CRISP2, CSMD1, CSMD3, CSN1S1, DAAM2, DBF4B, DCBLD2, DCX, DDIT4L, DDX11, DEPDC5, DHX57, DLD, DLGAP1, DMTF1, DTNB,
DUXA, ELP1, ERC2, ERICH3, ERN1, ERVW-1, FBXO9, FOXP2, FYN, GALNT16, GDF2, GLYATL3, GOLGA4, GOLM1, GOPC, GPRC5C, GREB1, H1-5, HAPLN1, HCRT, HIPK1, HMGCS1, HNRNPC, HTR3A, IMPG2,
INSC, IQSEC1, ISL1, KCNA3, KLHL14, KPNA2, KRT25, KRTAP10-8, KRTAP22-1, LAIR1, LAIR2, LIX1, LRIG1, LRRC70, LUZP2, MAK, MAP2K5, MAP4K4, MAPK10, MARK3, MCTS1, MEPE, MGST1, MINDY2, MITF,
MMS19, MT4, MTFR1, MTMR6, MTMR7, MYOM3, NCBP3, NDNF, NEURL3, NHSL3, NPVF, NTRK2, NXPH1, ODAD2, OPA3, OR2B2, OR51B2, OR5H14, OR5H6, OR5M9, OR8D4, OR9Q2, OTX2, OVOL1, PABPN1,
PAK1, PCM1, PHF12, PHF19, PHIP, PHOX2B, PICALM, PIN4, PLA2G2E, PPP2R2A, PPP6R3, PRMT6, PRR4, PTDSS1, PTPN12, QTRT2, RAB27A, RAE1, RECK, REXO5, RGS22, RIMS2, RIOX2, RNF111, ROBO2,
RXYLT1, SALL4, SCAF4, SCO1, SEC31A, SERPINB4, SGSH, SH3KBP1, SIAH1, SIK3, SLC12A5, SLC26A3, SLC46A3, SLC7A13, SLITRK5, SMR3A, SMR3B, SNX2, SOX6, SP7, SPAG6, SPATA6L, SPN, SPTBN4, SRSF5,
SYBU, SYCP2L, SYTL2, TAF9, TAFA1, TAOK1, TAS2R7, TAS2R8, TFAP2A, TJP2, TLE4, TMEM217, TMEM222, TMEM40, TMOD2, TNRC6C, TOMM40, TRIQK, UBE2D3, UBR4, USP11, VARS2, VRK3, WIPF2, YME1L1,
ZFHX3, ZFP64, ZKSCAN3, ZMPSTE24, ZNF428, ZNF473, ZNF550, ZNF559, ZNF652, ZNF706, ZNF853, ZPLD1

Transcription factor: PAX4 (paired box 4)
